Organism: Mus musculus
Source: Gene Ontology annotations
Aspect: biological process
Evidence codes: IMP mutant phenotype

Genes annotated directly (1):
- Atp8b1 (ATPase, class I, type 8B, member 1): involved in, IMP PMID:26416959

Further genes annotated to more specific terms (16):
Casp7, Dnm2, S100a10, Asap1, Xrcc4, Anxa2, Myh9, Sh3glb1, Sh3gl2, Wasl, Atp10a, Gsn, Ahnak, Fasl, Sytl4, Rab3a

GO term: regulation of plasma membrane organization
Any process that modulates the frequency, rate or extent of plasma membrane organization.
Identifier: GO:1903729
Synonyms: regulation of plasma membrane organisation
Parent terms: is a regulation of cellular component organization
Regulates: regulates plasma membrane organization
Child terms with annotated genes: regulation of membrane tubulation (6); regulation of plasma membrane raft polarization (1); regulation of plasma membrane repair (7); regulation of phosphatidylserine exposure on apoptotic cell surface (2)
